# apolipoprotein A-I deficiency

Organism: Homo sapiens
Source: GenCC gene-disease validity submissions

Genes (2):
- APOA1 (apolipoprotein A1): supportive (autosomal dominant, Orphanet) PMID:8240372 PMID:8282791
- ABCA1 (ATP binding cassette subfamily A member 1): supportive (autosomal dominant, Orphanet) PMID:15158913 PMID:22959828

Identifier: MONDO:0100189
